GO term: 'de novo' cotranslational protein folding
Species: Aspergillus nidulans FGSC A4
Database: Gene Ontology annotations
Description: The process of assisting in the correct noncovalent assembly of the ribosome-bound nascent chains of a multidomain protein whilst other parts of the protein are still being translated.
Identifier: GO:0051083
Synonyms: 'de novo' co-translational protein folding; multidomain protein assembly; nascent polypeptide association
Parent terms: is a 'de novo' protein folding
Aspect: biological process
Evidence codes: IBA biological aspect of ancestor; IEA electronic annotation

Genes annotated directly (4):
- ANIA_01662 (polysaccharide biosynthesis domain-containing protein): involved in, IBA
- ANIA_02417 (telomere length regulation TEL2 family protein): involved in, IBA
- ANIA_04616 (protein ssz1): involved in, IEA
- ANIA_07143 (putative ribosome associated DnaJ chaperone Zuotin): involved in, IBA; IEA
